Organism: Homo sapiens
Source: Gene Ontology annotations
Aspect: molecular function
Evidence codes: EXP inferred from experiment; IBA biological aspect of ancestor; IDA direct assay; IEA electronic annotation; TAS traceable author statement

Genes annotated directly (3):
- ALOXE3 (arachidonate epidermal lipoxygenase 3): enables, IDA PMID:12881489; IDA PMID:17045234; EXP PMID:21558561; TAS; 2 more
- ALOX15 (arachidonate 15-lipoxygenase): enables, IEA
- CYP2J2 (cytochrome P450 family 2 subfamily J member 2): enables, IEA

GO term: hydroperoxy icosatetraenoate isomerase activity
A hydroperoxy icosatetraenoate = a hydroxy epoxy icosatrienoate.
Identifier: GO:0106255
Parent terms: is a intramolecular hydroxytransferase activity
